Structure: facial nucleus
Species: Mus musculus
Database: Alliance of Genome Resources curated wild-type expression
Identifier: EMAPA:35338
Parent terms: is a brainstem nucleus; part of pons
Aspect: anatomical structure

Genes expressed here (92):
- Prkag2 (protein kinase, AMP-activated, gamma 2 non-catalytic subunit): (TS28, immunohistochemistry) PMID:10098881
- Prkaa2 (protein kinase, AMP-activated, alpha 2 catalytic subunit): (TS28, immunohistochemistry) PMID:10098881
- Sncg (synuclein, gamma): (TS28, immunohistochemistry) PMID:14585981; (TS26, immunohistochemistry) PMID:14585981
- H2-M3 (histocompatibility 2, M region locus 3): (TS28, RNA in situ) PMID:26040564
- Nwd1 (NACHT and WD repeat domain containing 1): (TS28, immunohistochemistry) PMID:30004576
- Kdm6b (KDM1 lysine (K)-specific demethylase 6B): (TS26, RNA in situ) PMID:23103168
- Lnx1 (ligand of numb-protein X 1): (TS28, RNA in situ) PMID:11922143
- Cycs (cytochrome c, somatic): (TS28, immunohistochemistry) PMID:30004576
- Prkag1 (protein kinase, AMP-activated, gamma 1 non-catalytic subunit): (TS28, immunohistochemistry) PMID:10098881
- Prss12 (serine protease 12 neurotrypsin (motopsin)): (TS28, RNA in situ) PMID:10095086
- Utrn (utrophin): (TS28, RNA in situ) PMID:7731967
- Sv2a (synaptic vesicle glycoprotein 2a): (TS28, immunohistochemistry) PMID:23937191; (TS27, immunohistochemistry) PMID:23937191; 1 more
- Fstl1 (follistatin-like 1): (TS27, RNA in situ) PMID:19595790; (TS28, RNA in situ) PMID:19595790
- Npc1 (NPC intracellular cholesterol transporter 1): (TS23, RNA in situ) PMID:10936208; (TS28, RNA in situ) PMID:10936208
- Pafah1b3 (platelet-activating factor acetylhydrolase, isoform 1b, subunit 3): (TS28, RNA in situ) PMID:22522921
- Tpp1 (tripeptidyl peptidase I): (TS26, immunohistochemistry) PMID:25303899
- Scrib (scribbled planar cell polarity): (TS22, immunohistochemistry) PMID:28583412
- Nek7 (NIMA (never in mitosis gene a)-related expressed kinase 7): (TS28, RNA in situ) PMID:11744387
- Sema4f (sema domain, immunoglobulin domain (Ig), TM domain, and short cytoplasmic domain): (TS22, immunohistochemistry) PMID:21945643
- Epha4 (Eph receptor A4): (TS28, immunohistochemistry) PMID:14516691; (TS23, RNA in situ) PMID:7609620; 1 more
- Isl2 (insulin related protein 2 (islet 2)): (TS22, immunohistochemistry) PMID:28583412; (TS24, immunohistochemistry) PMID:28583412
- Manf (mesencephalic astrocyte-derived neurotrophic factor): (TS28, RNA in situ) PMID:18718866
- Rgs4 (regulator of G-protein signaling 4): (TS21, RNA in situ) PMID:14627646; (TS28, RNA in situ) PMID:14627646
- Acly (ATP citrate lyase): (TS28, knock-in reporter) PMID:14662765
- Cul5 (cullin 5): (TS27, knock-in reporter) PMID:30269386; (TS28, knock-in reporter) PMID:30269386
- Nr3c2 (nuclear receptor subfamily 3, group C, member 2): (TS28, immunohistochemistry) PMID:11338179; (TS27, immunohistochemistry) PMID:11338179
- Hip1r (huntingtin interacting protein 1 related): (TS28, RNA in situ) PMID:24712472
- Jph3 (junctophilin 3): (TS28, RNA in situ) PMID:14559359
- Chat (choline O-acetyltransferase): (TS28, RNA in situ) PMID:8922421; (TS28, RNA in situ) PMID:22969705; 1 more
- S100b (S100 protein, beta polypeptide, neural): (TS26, immunohistochemistry) PMID:18031722; (TS24, immunohistochemistry) PMID:18031722
- Fktn (fukutin): (TS24, immunohistochemistry) PMID:15351499
- Ret (ret proto-oncogene): (TS23, RNA in situ) PMID:8967950
- Slc18a3 (solute carrier family 18 (vesicular monoamine), member 3): (TS28, RNA in situ) PMID:22969705
- Fgf13 (fibroblast growth factor 13): (TS28, RNA in situ) PMID:10644718
- Isl1 (ISL1 transcription factor, LIM/homeodomain): (TS26, RNA in situ) PMID:18031722; (TS24, RNA in situ) PMID:18031722; 9 more
- H2-K1 (histocompatibility 2, K1, K region): (TS28, immunohistochemistry) PMID:26040564
- Gfra4 (glial cell line derived neurotrophic factor family receptor alpha 4): (TS28, RNA in situ) PMID:10958791
- Hrk (harakiri, BCL2 interacting protein (contains only BH3 domain)): (TS27, RNA in situ) PMID:17535852
- Cln3 (CLN3 lysosomal/endosomal transmembrane protein, battenin): (TS26, immunohistochemistry) PMID:25303899
- Sox10 (SRY (sex determining region Y)-box 10): (TS26, RNA in situ) PMID:18031722
- Dag1 (dystroglycan 1): (TS24, immunohistochemistry) PMID:15351499
- Mtmr2 (myotubularin related protein 2): (TS28, RNA in situ) PMID:12045210
- Sema6c (sema domain, transmembrane domain (TM), and cytoplasmic domain, (semaphorin) 6C): (TS27, immunohistochemistry) PMID:17029982; (TS22, immunohistochemistry) PMID:17029982; 1 more
- Socs2 (suppressor of cytokine signaling 2): (TS28, RNA in situ) PMID:10867663; (TS27, RNA in situ) PMID:10867663
- Jph4 (junctophilin 4): (TS28, RNA in situ) PMID:14559359
- Pafah1b1 (platelet-activating factor acetylhydrolase, isoform 1b, subunit 1): (TS28, RNA in situ) PMID:22522921
- Prmt8 (protein arginine N-methyltransferase 8): (TS28, immunohistochemistry) PMID:19576965
- Plp1 (proteolipid protein (myelin) 1): (TS28, immunohistochemistry) PMID:12966208
- Lhx4 (LIM homeobox protein 4): (TS22, immunohistochemistry) PMID:18031722; (TS24, immunohistochemistry) PMID:18031722; 1 more
- Reg3b (regenerating islet-derived 3 beta): (TS27, RNA in situ) PMID:21681751
- Reln (reelin): (TS28, immunohistochemistry) PMID:7748558
- Trh (thyrotropin releasing hormone): (TS22, RNA in situ) PMID:21345367
- Pcdhb: (TS28, RNA in situ) PMID:22969705
- Cln5 (ceroid-lipofuscinosis, neuronal 5): (TS26, immunohistochemistry) PMID:25303899
- Alk (anaplastic lymphoma kinase): (TS27, RNA in situ) PMID:24811761; (TS26, RNA in situ) PMID:24811761
- Cds2 (CDP-diacylglycerol synthase 2): (TS25, RNA in situ) PMID:9889000
- Pcdhb16 (protocadherin beta 16): (TS28, RNA in situ) PMID:22969705
- Stx12 (syntaxin 12): (TS28, immunohistochemistry) PMID:12172780; (TS22, immunohistochemistry) PMID:12172780; 2 more
- Mef2a (myocyte enhancer factor 2A): (TS28, immunohistochemistry) PMID:9013788
- Mgll (monoglyceride lipase): (TS22, RNA in situ) PMID:21345367
- Gfap (glial fibrillary acidic protein): (TS26, immunohistochemistry) PMID:18031722
- Tmem26 (transmembrane protein 26): (TS21, RNA in situ) PMID:21980401
- Megf9 (multiple EGF-like-domains 9): (TS27, immunohistochemistry) PMID:16981854; (TS26, immunohistochemistry) PMID:16981854
- H2-D (histocompatibility 2, D region): (TS28, immunohistochemistry) PMID:26040564
- Pdgfra (platelet derived growth factor receptor, alpha polypeptide): (TS26, RNA in situ) PMID:18031722
- Met (met proto-oncogene, receptor tyrosine kinase): (TS21, RNA in situ) PMID:23548689; (TS23, RNA in situ) PMID:23548689; 1 more
- Clip3 (CAP-GLY domain containing linker protein 3): (TS26, RNA in situ) PMID:23482493; (TS23, RNA in situ) PMID:23482493; 1 more
- Etv1 (ets variant 1): (TS26, immunohistochemistry) PMID:18031722; (TS24, immunohistochemistry) PMID:18031722; 1 more
- Phactr1 (phosphatase and actin regulator 1): (TS28, RNA in situ) PMID:22766235
- Lepr (leptin receptor): (TS26, RNA in situ) PMID:10854577; (TS24, RNA in situ) PMID:10854577; 1 more
- Six3 (sine oculis-related homeobox 3): (TS27, RNA in situ) PMID:15973738
- Lifr (LIF receptor alpha): (TS22, knock-in reporter) PMID:18031722; (TS27, knock-in reporter) PMID:7501019; 3 more
- Trmt1l (tRNA methyltransferase 1 like): (TS28, knock-in reporter) PMID:17198746
- Flt3 (FMS-like tyrosine kinase 3): (TS28, RNA in situ) PMID:7917833
- Lingo1 (leucine rich repeat and Ig domain containing 1): (TS28, immunohistochemistry) PMID:18186492; (TS27, immunohistochemistry) PMID:18186492; 1 more
- Tmcc1 (transmembrane and coiled coil domains 1): (TS22, RNA in situ) PMID:21345367
- Tnk2 (tyrosine kinase, non-receptor, 2): (TS27, RNA in situ) PMID:16750431; (TS28, RNA in situ) PMID:16750431
- Prkab1 (protein kinase, AMP-activated, beta 1 non-catalytic subunit): (TS28, immunohistochemistry) PMID:10098881
- Plxna1 (plexin A1): (TS24, RNA in situ) PMID:15996756
- Phox2a (paired-like homeobox 2a): (TS22, immunohistochemistry) PMID:18031722; (TS24, immunohistochemistry) PMID:18031722; 2 more
- Olig2 (oligodendrocyte transcription factor 2): (TS24, immunohistochemistry) PMID:18031722; (TS26, immunohistochemistry) PMID:18031722
- Prph (peripherin): (TS26, RNA in situ) PMID:23482493
- Clu (clusterin): (TS28, immunohistochemistry) PMID:18620027; (TS28, RNA in situ) PMID:18620027
- Lrrtm3 (leucine rich repeat transmembrane neuronal 3): (TS22, RNA in situ) PMID:21345367
- Phox2b (paired-like homeobox 2b): (TS21, immunohistochemistry) PMID:14627646; (TS27, immunohistochemistry) PMID:9374403; 4 more
- Cntn6 (contactin 6): (TS28, RNA in situ) PMID:10717476; (TS27, RNA in situ) PMID:10717476
- Wif1 (Wnt inhibitory factor 1): (TS28, RNA in situ) PMID:18586116
- Npas1 (neuronal PAS domain protein 1): (TS24, immunohistochemistry) PMID:15635607
- Nkx1-2 (NK1 homeobox 2): (TS28, RNA in situ) PMID:10681422
- Serpinb6a (serine (or cysteine) peptidase inhibitor, clade B, member 6a): (TS28, RNA in situ) PMID:9875564
- Prkaa1 (protein kinase, AMP-activated, alpha 1 catalytic subunit): (TS28, immunohistochemistry) PMID:10098881
- Reep3 (receptor accessory protein 3): (TS22, RNA in situ) PMID:21345367
